Organism: Homo sapiens
Source: Harmonizome
Sets of genes/proteins extracted from pathway figures in research publications using optical character recognition, updated for 2024

## PMC2567351__F1
T Cell Receiptor Signaling Pathway (Pathway Figure Optical Character Recognition, )
Genes: CD28, CDK4, GRB2, LAT, LCK, NPAT

## PMC11033503__F4
C/EBPB: A transcription factor associated with the irreversible progression of Alzheimer's disease (Pathway Figure Optical Character Recognition, )
Genes: ORAI1, STIM1, TRPC1

## PMC3243341__F3
Conversion of major constituents in the stem cuticular wax biosynthetic pathway (Pathway Figure Optical Character Recognition, )
Genes: ACY1, C2, C3, CS

## PMC2963059__F2
Non-canonical Wnt pathways (Pathway Figure Optical Character Recognition, )
Genes: BCL9, CDC42, CTNNB1, DAAM1, NLK

## PMC2684140__F9
Schematic representation of the S (Pathway Figure Optical Character Recognition, )
Genes: ACE2, CDK1, MOB2

## PMC11091639__F8
PD-L1 regulatory signaling pathway [23] (Pathway Figure Optical Character Recognition, )
Genes: MYD88, PTEN, STAT1, TRAF6

## PMC10957617__F3
Versatile Mechanisms of STING (Pathway Figure Optical Character Recognition, )
Genes: CGAS, HK2, IRF3, SEC24C

## PMC3089810__F2
Receptors, subcellular compartments and the regulation of peripheral B cell responses: the illuminating state of anergy (Pathway Figure Optical Character Recognition, )
Genes: BIK, BTK, GRB2, LYN, SRC

## PMC3033158__F3
Signal pathways in systemic regulation of hepcidin (Pathway Figure Optical Character Recognition, )
Genes: GDF15, HAMP, HFE, TF, TFR2

## PMC2100400__F2
Innate and Adaptive Immune Response to Apoptotic Cells (Pathway Figure Optical Character Recognition, )
Genes: CRP, GAS6, MFGE8, PC

## PMC10531058__F2
SIRTI 1 pathway (Pathway Figure Optical Character Recognition, )
Genes: FOXO1, SIRT1

## PMC10725447__F0
Upregulation of FAM83F by c-Myc promotes cervical cancer growth and aerobic glycolysis via Wnt/Beta-catenin signaling activation (Pathway Figure Optical Character Recognition, )
Genes: APC, CTNNB1, PDK1, SACK1F

## PMC2564980__F7
Higher expression of genes involved in O-glycan synthesis in the carcinoma compared to the papillary adenocarcinoma tumors (Pathway Figure Optical Character Recognition, )
Genes: GALNT10, GALNT2, GALNT7

## PMC10796104__F1
Mechanisms of Janus Kinase 2 (JAK2)/signal transducer and activator of transcription 3 (STAT3) in chronic pain (Pathway Figure Optical Character Recognition, )
Genes: CAV1, CCL2, IL33, JAK2, SOCS3, STAT3

## PMC10341937__F2
Canonical Wnt signal transduction pathway (Pathway Figure Optical Character Recognition, )
Genes: APC, GSK3B, LRP5, LRP6

## PMC11011199__F2
Prediction of Response to Anti-Angiogenic Treatment for Advanced Colorectal Cancer Patients: From Biological Factors to Functional Imaging (Pathway Figure Optical Character Recognition, )
Genes: BAD, GRB2, PTEN, RAF1, SRC

## PMC10173380__F7
Schematic diagram illustrating the mechanisms through which VNN1 in PC cells induces Beta-cell dedifferentiation by inhibiting the AMPK/GAPDH/Sirt1/FoxO1 signaling pathway (Pathway Figure Optical Character Recognition, )
Genes: FOXO1, GAPDH, SIRT1, VNN1

## PMC3127069__F1
The mTOR-signalling pathway from growth factor receptor through mTOR (Pathway Figure Optical Character Recognition, )
Genes: MTOR, PTEN, RHEB

## PMC10525295__F1
Review of the Relationship between the Immune Response, Inflammation, Oxidative Stress, and the Pathogenesis of Sickle Cell Anaemia (Pathway Figure Optical Character Recognition, )
Genes: C3, FH, SCD

## PMC3243479__F3
Fatty acid Beta-oxidation, TG synthesis, and phospholipid biosynthesis pathways (Pathway Figure Optical Character Recognition, )
Genes: DMD, MADD, PEMT, PSD

## PMC2657775__F9
Enrichment of Jak-STAT signaling pathway (Pathway Figure Optical Character Recognition, )
Genes: EPO, IL6, PIN1, STAM

## PMC2694443__F8
BMP signaling negatively regulates bone mass through sclerostin by inhibiting the canonical Wnt pathway (Pathway Figure Optical Character Recognition, )
Genes: LRP5, LRP6, SOST

## PMC11240772__F2
Inactive Canonical Wnt/Beta-Catenin Signaling Pathway (Pathway Figure Optical Character Recognition, )
Genes: APC, CTNNB1, LRP5, LRP6

## PMC10916417__F6
Relationship between PS, PC, and PE in the glycerophospholipid metabolic pathway (Pathway Figure Optical Character Recognition, )
Genes: PC, PCYT2, PHOSPHO1, PISD, PTDSS1, PTDSS2

## PMC1143566__F4
Schematic diagram for the Wnt signaling pathway (Pathway Figure Optical Character Recognition, )
Genes: APC, CDC42, CTNNB1, DAAM1, RHO

## PMC139100__F8
Gelsolin-induced epithelial cell invasion is dependent on Ras-Rac signaling (Pathway Figure Optical Character Recognition, )
Genes: ARF6, PIP5K1A, PLD1, PLD2, RAC1, SOS1

## PMC11170970__F6
SH alleviates DSS‐induced colitis via the “SH‐gut microbiota‐5HIAA‐AhR axis (Pathway Figure Optical Character Recognition, )
Genes: AHR, IL1B, IL6

## PMC11214942__F4
Harnessing the potential of hydrogels for advanced therapeutic applications: current achievements and future directions (Pathway Figure Optical Character Recognition, )
Genes: BAD, BAX, PDK1

## PMC2658594__F4
AHR-dependent misregulation of Wnt signaling disrupts tissue regeneration (Pathway Figure Optical Character Recognition, )
Genes: CTNNB1, LRP6, SOX9

## PMC11357158__F1
Biological pathways and interactions of three ncRNAs (Pathway Figure Optical Character Recognition, )
Genes: CAPS, DGCR8, DROSHA, NXF1


Collection: PFOCR Pathway Figure Associations 2024
